MYT1 (myelin transcription factor 1)
Homo sapiens, ChEA3, GTEx co-expression library

Content: the 300 genes whose expression follows the factor's most closely across GTEx samples

Co-expressed genes (300):
VSX1, TMEM145, KCNK9, ZIC3, SRRM3, TRIM67, PAX6, KCNC1, MEGF11, ZIC5, PPFIA4, BARHL2, CNPY1, XKR7, CACNA1A, SRRM4, MMP24, NRXN2, EN2, ADAM22, ZIC4, AKAIN1, ZIC2, CCDC175, TMEM178A,
ALS2, TIAM1, GPR137C, TMC2, GRM1, UNCX, CLVS2, GRIK2, KCND2, SLC8A2, GRIN2C, CA10, ZFYVE28, SHF, SPTBN4, CHN2, TMEM266, FGF17, SLC35F4, CAMKK2, FSTL5, DISP2, GABRD, ELAVL3, MTCL1,
TRIM9, CRTAM, MIR124-1HG, TFAP2E, ENO2, STRC, PKD1, GRM4, PCLO, PRRT2, IGLON5, CAMK4, GABRA6, CARMIL3, MTCL2, ETV1, RGS11, NPTX1, PRR35, AMER3, CBLN1, TMEM132E, RNF112, MCF2L, NEUROD1,
BARHL1, SRGAP3, LINC02054, KCTD2, CALN1, SCN2A, MDGA1, PCDHGC4, ADAM11, MAPK8IP3, CACNG2, STXBP5L, NEUROD2, RBFOX3, GRIA4, RIT2, SYT2, CDH22, FAM131C, ZBTB18, UNC80, ACAP3, CELSR3, TLX3, PCDHA8,
MAST1, SYT4, ZIC1, TMEM151B, UBAP1L, GALNT9, PPIP5K1, PAK5, TUBB4A, SLC6A7, WSCD2, DIRAS2, CBLN3, CKMT1B, MADD, SH3GL2, KIAA0513, STXBP1, ABCG4, BRICD5, SHISA8, CCNP, ZNF382, MICAL2, TRPM3,
NRXN3, PLK5, TRIM46, CERS5, LINC00304, ANK3, ZNF521, KCNAB3, KLHL3, CDH18, FAT2, RHBDL1, OTX2, SLC12A5, NREP, LRRC74BNL, KCNA1, DGCR5, SYNGR1, SAMD14, DAB2IP, IQSEC3, RAB26, ZP2, HECTD4,
CHD7, IGSF21, GALNT13, VPS53, CCDC177, CRTC1, KIAA0087, LZTS3, SPOCK2, PVALEF, RIMS1, YPEL4, OR1F1, PRKCZ-AS1, NPFFR1, PPM1H, PURG, C20orf204, ATP6V1G2, TRIM3, FGF3, TNFRSF25, PTPRR, CACNA1B, FBXO44,
GACAT2, SALL2, STX1B, VAX2, PSD3, HPCAL1, GOLGA7B, PHEX-AS1, RELN, SKOR1, GLCE, GRIPAP1, IGDCC3, OIP5-AS1, CROCCP3, GPR162, PKIB, GPR158, SYT9, CADM3, VWC2, PCDHA5, PDZD7, AP3B2, LINC02010,
ZNF702P, MAB21L1, C14orf132, GPR83, PPP2R5B, LINC02693, NMNAT2, HTR5A, KLC2, ADD2, TLE2, ZNF30, KCNT1, RAB3IP, FAM131B, KRTAP5-AS1, L1CAM, CAMK2B, SCRT2, RASGEF1C, CDH10, NDRG4, RASGRF1, BSN, ADGRL1,
ARHGEF33, KCNJ3, SPTAN1, RAB37, SBK1, LINC01772, OPCML, ATP2B2, NHLH2, SNAP25, MAGEE2, CLSTN3, RPAP2, KCNK1, SYNE1, LCN8, GPR148, GRID2, DNM3, SSPOP, FAM241B, GRAMD1B, KCTD8, SEZ6, CACNB4,
ASIC3, ZNF157, NDRG3, RTN4R, B4GALNT1, TMEM229B, POLR3F, CPLX2, AJM1, KCTD6, CNTN6, FGF9, ARFGEF3, RUFY2, MORN1, SNAP91, POLB, MAP3K12, BEGAIN, CLASP2, PISD, BEND6, CNKSR2, ABLIM1, APBB1,
RIPPLY2, BRSK2, PCBP4, TRIM11, PLEKHD1, PWAR6, NTM, ADAM20P1, PAXIP1, KLC1, PCDHA11, ATP8A2, TMEM120B, ARK2C, PCDHA2, UNC79, TDRKH-AS1, MAPK8IP2, PRR36, GNG13, LINC01567, SLC1A6, PCNX2, MATCAP1, ACTL6B
